Structure: excretory system
Species: Caenorhabditis elegans
Database: Alliance of Genome Resources curated wild-type expression
Identifier: WBbt:0005736
Parent terms: is a excretory secretory system
Child terms with annotated genes: excretory socket cell (27); excretory duct cell (50); excretory gland cell (57); excretory cell (436)
Further genes annotated only to more specific terms: 511

Genes expressed here (33):
- lim-6 (LIM/homeobox protein lim-6): (Nematoda Life Stage, in situ reporter) PMID:10068647
- mir-53 (ncRNA): (Nematoda Life Stage, in situ reporter) PMID:20421599; (Nematoda Life Stage, in situ reporter) PMID:18981266
- che-14 (SSD domain-containing protein): (Nematoda Life Stage, in situ reporter) PMID:10996790
- aqp-8 (Aquaporin-9): (Nematoda Life Stage, in situ reporter) PMID:17660295
- Y56A3A.7 (Homeobox protein cut-like): (Nematoda Life Stage, in situ reporter) PMID:20226079
- mir-232 (ncRNA): (Nematoda Life Stage, in situ reporter) PMID:18981266
- wrt-5 (Warthog protein 5): (Nematoda Life Stage, in situ reporter) PMID:10523520
- cyn-3 (Peptidyl-prolyl cis-trans isomerase 3): (Nematoda Life Stage, in situ reporter) PMID:10574961
- mir-71 (ncRNA): (Nematoda Life Stage, in situ reporter) PMID:18981266
- let-60 (Ras protein let-60): (Nematoda Life Stage, in situ reporter) PMID:9533963
- tat-2 (Phospholipid-transporting ATPase): (L4 larva Ce, in situ reporter) PMID:18831765; (adult Ce, in situ reporter) PMID:18831765
- lin-4 (ncRNA): (Nematoda Life Stage, in situ reporter) PMID:18981266
- alg-2 (Protein argonaute-1): (Nematoda Life Stage, in situ reporter) PMID:22448270
- ifb-1 (Intermediate filament protein ifb-1): (Nematoda Life Stage, in situ reporter) PMID:11427699
- tag-120 (Transmembrane BAX inhibitor motif-containing protein 4): (Nematoda Life Stage, in situ reporter) PMID:15533247
- mir-54 (ncRNA): (Nematoda Life Stage, in situ reporter) PMID:20421599
- mir-56 (ncRNA): (Nematoda Life Stage, in situ reporter) PMID:20421599
- mir-51 (ncRNA): (Nematoda Life Stage, in situ reporter) PMID:20421599; (Nematoda Life Stage, in situ reporter) PMID:18981266
- sca-1 (Calcium-transporting ATPase): (Nematoda Life Stage, immunohistochemistry) PMID:11167007; (Nematoda Life Stage, in situ reporter) PMID:11167007
- ref-2 (Zinc finger transcription factor ref-2): (Nematoda Life Stage, in situ reporter) PMID:19386265
- mir-52 (ncRNA): (Nematoda Life Stage, in situ reporter) PMID:20421599
- let-765 (Protein strawberry notch homolog): (Nematoda Life Stage, in situ reporter) PMID:20230814
- plc-1 (1-phosphatidylinositol 4,5-bisphosphate phosphodiesterase epsilon-1;Phosphoinositide phospholipase C): (Nematoda Life Stage, in situ reporter) PMID:15355798
- lips-7 (LIPaSe related;Triacylglycerol lipase): (Nematoda Life Stage, in situ reporter) PMID:25456848
- mir-228 (ncRNA): (Nematoda Life Stage, in situ reporter) PMID:18981266
- yap-1 (Yes-associated protein homolog 1): (Nematoda Life Stage, in situ reporter) PMID:23396260
- exc-4 (Chloride intracellular channel exc-4): (Nematoda Life Stage, in situ reporter) PMID:14684823
- trpa-1 (Ion transport domain-containing protein;Transient receptor potential cation channel subfamily A member 1 homolog): (Nematoda Life Stage, in situ reporter) PMID:17450139
- mir-80 (ncRNA): (Nematoda Life Stage, in situ reporter) PMID:18981266
- hsp-90 (Heat shock protein 90): (Nematoda Life Stage, in situ reporter) PMID:21980476
- hil-1 (Histone H1.X): (Nematoda Life Stage, immunohistochemistry) PMID:12082149
- mir-55 (ncRNA): (Nematoda Life Stage, in situ reporter) PMID:20421599
- alg-1 (Protein argonaute-1): (Nematoda Life Stage, immunohistochemistry) PMID:22448270
